Disease: toxic encephalopathy
Species: Homo sapiens
Database: Alliance of Genome Resources disease annotations
Description: A nervous system disease that results from exposure to neurotoxicants and is characterized by an altered mental status, memory loss, and visual problems.
Identifier: DOID:3602
Synonyms: nervous system poisoning; neurotoxic disorder; neurotoxic disorders; Neurotoxicity Syndrome; neurotoxicity syndromes; Neurotoxin Disease
Parent terms: is a syndrome; is a nervous system disease; is a Poisoning
Child terms with annotated genes: Alcohol-Induced Disorders, Nervous System (58)
Evidence codes: IAGP association of genotype and phenotype; IEA electronic annotation; IEP expression pattern

Associated genes (42):
- RGS4 (regulator of G protein signaling 4): implicated via orthology, IEA based on Rgs4 (Rno)
- GLUL (glutamate-ammonia ligase): implicated via orthology, IEA based on Glul (Rno)
- EPHA4 (EPH receptor A4): marker via orthology, IEA based on Epha4 (Rno)
- MIR155 (microRNA 155): marker, IEP PMID:27913196
- CAT (catalase): marker via orthology, IEA based on Cat (Rno)
- COMT (catechol-O-methyltransferase): implicated via orthology, IEA based on Comt (Rno)
- ABCG2 (ATP binding cassette subfamily G member 2 (JR blood group)): implicated, IAGP PMID:17938643
- RNF20 (ring finger protein 20): marker, IEP PMID:21136906
- AIF1 (allograft inflammatory factor 1): marker via orthology, IEA based on Aif1 (Rno)
- MAPT (microtubule associated protein tau): implicated via orthology, IEA based on Mapt (Rno)
- PPP1R1B (protein phosphatase 1 regulatory inhibitor subunit 1B): implicated via orthology, IEA based on Ppp1r1b (Rno)
- IL10 (interleukin 10): implicated via orthology, IEA based on Il10 (Rno)
- SLC18A2 (solute carrier family 18 member A2): marker via orthology, IEA based on Slc18a2 (Rno)
- GRK6 (G protein-coupled receptor kinase 6): implicated via orthology, IEA based on Grk6 (Rno)
- ABCB1 (ATP binding cassette subfamily B member 1): implicated, IAGP PMID:17938643
- CDKN1A (cyclin dependent kinase inhibitor 1A): marker, IEP PMID:11860939
- DBN1 (drebrin 1): marker via orthology, IEA based on Dbn1 (Rno)
- EGR1 (early growth response 1): marker via orthology, IEA based on Egr1 (Rno)
- MTOR (mechanistic target of rapamycin kinase): implicated via orthology, IEA based on Mtor (Rno)
- CTSB (cathepsin B): implicated via orthology, IEA based on Ctsb (Rno)
- CACNA1D (calcium voltage-gated channel subunit alpha1 D): implicated via orthology, IEA based on Cacna1d (Rno)
- IGF1R (insulin like growth factor 1 receptor): implicated, IAGP PMID:20864405
- GSTP1 (glutathione S-transferase pi 1): implicated, IAGP PMID:17022435
- PDYN (prodynorphin): marker via orthology, IEA based on Pdyn (Rno)
- DRD3 (dopamine receptor D3): implicated, IAGP PMID:12960753
- DDC (dopa decarboxylase): marker via orthology, IEA based on Ddc (Rno)
- CYP1A2 (cytochrome P450 family 1 subfamily A member 2): implicated, IAGP PMID:10889552
- GSK3B (glycogen synthase kinase 3 beta): implicated via orthology, IEA based on Gsk3b (Rno)
- EPHX1 (epoxide hydrolase 1): implicated, IAGP PMID:17022435
- EP300 (EP300 lysine acetyltransferase): marker via orthology, IEA based on Ep300 (Rno)
- GSR (glutathione-disulfide reductase): marker via orthology, IEA based on Gsr (Rno)
- HTR1A (5-hydroxytryptamine receptor 1A): implicated via orthology, IEA based on Htr1a (Rno)
- PENK (proenkephalin): marker via orthology, IEA based on Penk (Rno)
- DRD2 (dopamine receptor D2): marker via orthology, IEA based on Drd2 (Rno)
- RELA (RELA proto-oncogene, NF-kB subunit): marker via orthology, IEA based on Rela (Rno)
- MFN2 (mitofusin 2): marker via orthology, IEA based on Mfn2 (Rno)
- SOD2 (superoxide dismutase 2): implicated, IAGP PMID:12960753
- ABAT (4-aminobutyrate aminotransferase): implicated via orthology, IEA based on Abat (Rno)
- IL16 (interleukin 16): marker via orthology, IEA based on Il16 (Rno)
- GSTM1 (glutathione S-transferase mu 1): implicated, IAGP PMID:8923609; IAGP PMID:27220440
- ALAD (aminolevulinate dehydratase): marker via orthology, IEA based on Alad (Rno)
- CYP2D6 (cytochrome P450 family 2 subfamily D member 6 (gene/pseudogene)): implicated, IAGP PMID:12629505

Further genes annotated to more specific terms (55):
- ANK3 (ankyrin 3)
- ANKK1 (ankyrin repeat and kinase domain containing 1)
- ARHGEF10 (Rho guanine nucleotide exchange factor 10)
- AVP (arginine vasopressin)
- C3 (complement C3)
- C5 (complement C5)
- CRHR1 (corticotropin releasing hormone receptor 1)
- DIO3 (iodothyronine deiodinase 3)
- DNMT1 (DNA methyltransferase 1)
- DNMT3B (DNA methyltransferase 3 beta)
- EHMT2 (euchromatic histone lysine methyltransferase 2)
- FOXO4 (forkhead box O4)
- GABRB3 (gamma-aminobutyric acid type A receptor subunit beta3)
- GABRG2 (gamma-aminobutyric acid type A receptor subunit gamma2)
- GRIN2B (glutamate ionotropic receptor NMDA type subunit 2B)
- GRM5 (glutamate metabotropic receptor 5)
- HDAC2 (histone deacetylase 2)
- HDAC4 (histone deacetylase 4)
- HSD11B2 (hydroxysteroid 11-beta dehydrogenase 2)
- HTR2A (5-hydroxytryptamine receptor 2A)
- IGF1 (insulin like growth factor 1)
- IGF2 (insulin like growth factor 2)
- LINC02210-CRHR1 (LINC02210-CRHR1 readthrough)
- MAT2A (methionine adenosyltransferase 2A)
- MECP2 (methyl-CpG binding protein 2)
- MIR326 (microRNA 326)
- MIR7-3 (microRNA 7-3)
- MTR (5-methyltetrahydrofolate-homocysteine methyltransferase)
- NR3C1 (nuclear receptor subfamily 3 group C member 1)
- NR3C2 (nuclear receptor subfamily 3 group C member 2)
- OPRK1 (opioid receptor kappa 1)
- OPRL1 (opioid related nociceptin receptor 1)
- PER2 (period circadian regulator 2)
- PNOC (prepronociceptin)
- POMC (proopiomelanocortin)
- PRL (prolactin)
- PSMB1 (proteasome 20S subunit beta 1)
- PSMC6 (proteasome 26S subunit, ATPase 6)
- PTEN (phosphatase and tensin homolog)
- RASGRF1 (Ras protein specific guanine nucleotide releasing factor 1)
- RHOA (ras homolog family member A)
- RPS6KA1 (ribosomal protein S6 kinase A1)
- SETD7 (SET domain containing 7, histone lysine methyltransferase)
- SLC13A1 (solute carrier family 13 member 1)
- SLC13A2 (solute carrier family 13 member 2)
- SLC13A3 (solute carrier family 13 member 3)
- SLC13A4 (solute carrier family 13 member 4)
- SLC13A5 (solute carrier family 13 member 5)
- SLC25A12 (solute carrier family 25 member 12)
- SLC6A4 (solute carrier family 6 member 4)
- TEX28 (testis expressed 28)
- TMCC1 (transmembrane and coiled-coil domain family 1)
- TMCC2 (transmembrane and coiled-coil domain family 2)
- TMCC3 (transmembrane and coiled-coil domain family 3)
- UBE3A (ubiquitin protein ligase E3A)
